Set: lateral preoptic nucleus, PO2 part
Species: Mus musculus (genes given as human orthologs)
Database: Harmonizome dataset Allen Brain Atlas Adult Mouse Brain Tissue Gene Expression Profiles
Set type: tissue
Association: gene-tissue associations by differential expression of gene across tissues
Measurement: gene expression by in situ hybridization

High expression (535):
TLX2, LY86, SPATA9, GPATCH2, UGT3A1, LMO1, BOLL, COL4A4, SH3TC2, C1orf174, PAH, GBP4, MSX2, FABP1, IFI44L, EPPIN, DCLRE1B, SEC22A, SH2D3C, BLOC1S3, NFKBIZ, FGD6, MRPL46, NPL, SEMA4B,
LPAR6, LOC101929469, IFRD2, ADGRG2, TRIM50, TRH, ERN1, PDIA2, CHRNA10, CCNB3, LHFPL4, DPAGT1, DAPK2, FPGS, CWC15, GNMT, GPR62, MYL6B, AMACR, PAFAH2, TMEM101, IFIT1B, NUDT1, SLC22A24, CFAP68,
CCT6B, L3MBTL1, NR2C1, GNAI3, NUSAP1, LOC81691, SLC39A2, FBXL4, ZNF217, CLDN22, CD5, GUCA2A, RPA3, CD209, UBE2L6, PEBP4, NFU1, FAM53A, CEP192, ING4, GARRE1, ARMCX3, DEPP1, CENPH, MPG,
IFFO2, IFIT2, TNFRSF17, PSMB8, SCARA5, CPVL, TBC1D16, EAF2, RBM17, DNAAF11, BORCS7, TRIM55, CLN3, CNPY3, POLA1, QPCT, SPATA16, RAD54L2, SACK1B, TAOK3, HOXC11, CD53, DOCK2, ATXN10, TMEM86A,
MGAT1, ZNF444, CARF, AP4M1, SOFU1, MCM4, OCM, SYT15, LOC152586, PSMC3IP, NLRC3, CD320, PAFAH1B2, CAPN13, ZC3H10, TOPORS, SLC4A1, NTRK1, MICOS13, POLR2C, SLC25A38, JARID2, BORA, DLX4, NGRN,
SLC3A1, CFAP206, TMEM217, BPIFA1, ICAM1, UNG, WDPCP, SETD5, CARD11, HIRIP3, SV2A, RFC1, AQP3, ELK4, CATSPERG, SLC5A2, NGFR, TFAP2E, ZPR1, ZNF383, ITGAL, AVP, RBM12, CYP11A1, EBF2,
ASPN, SNU13, CMTM7, POU2AF2, VAMP8, AOX1, MOB1A, ADPGK, INTS9, SCP2, LRIF1, TCERG1L, RUBCNL, BMP10, NOG, YWHAB, BTF3L4, C1QL4, RALGDS, TAC3, CD200R1, REEP6, RNASE13, RAB7B, TOE1,
HEATR6, ZNF672, RAB27B, RNASEH2C, NEURL2, USPL1, CD79B, SLC25A45, PHKA1, RALGPS2, TAS2R7, GET3, CST7, CD163, LYRM2, SLC25A32, RIOK2, ZFP42, CSTF2, WDR31, NADSYN1, MB, SLC25A34, B3GNT8, IAPP,
NATD1, TESPA1, ABCB7, LSM10, PRSS46P, CREB3L2, UFSP1, DHRS7C, KIF2C, NAT1, HSD3B2, SORCS3, CPT1B, AQP7, SLC6A18, LMCD1, CD247, NAT8, ZDHHC3, TLR6, LUC7L, ALDH3B1, SPATA6, MAGT1, TMEM38B,
PTPN23, ZMYND8, CFAP52, METTL22, ARL6, EBNA1BP2, ARF6, RHEBL1, TCAP, GSTA3, HEPACAM2, ALDH1L2, TMEM144, RBP3, NEK2, CFTR, STYXL1, ZCRB1, CD226, NEK5, SDSL, IFI35, PARP3, MFNG, BAIAP2L1,
PTGR1, SPRY4, PACRGL, OBP2B, SYDE2, SENP1, EIF3M, RPS23, CPXM2, TBX2, TMEM53, RPAP2, MUC13, MYG1, PAPOLB, RASIP1, SLC35H1, BHLHA15, GPAT2, EZR, LRRC40, NAPRT, CBX5, METTL21A, CBX2,
SOST, DCXR, GRAMD1A, PLEKHF1, AFF4, NANOS1, GALK1, APPBP2, BPIFA2, PKHD1, PSEN2, SLC25A24, SPTLC1, ZXDC, NEU3, RAB39A, TMEM106A, DCAF17, BCAP29, GALR1, H2AC15, VWA1, SREK1, SLC51A, MRPS23,
PPAT, UBE3D, ACOT12, PHETA2, MED7, HTR7, RBMX2, MYO3B, GTF3C5, PRMT1, PPAN, LENG1, ZDHHC11, RSPO4, CD99L2, MMP1, KLHL5, ACOXL, APLF, TRIM17, SLC15A2, LDOC1, UBA1, FAABTP, WDSUB1,
NR2F2, PHF12, OR10V1, CLSTN3, AREG, RGS10, TXNDC11, CCSER1, WWC2, SLFN5, DNAJC10, CHRNA2, SDR16C5, BROX, AZGP1, CYP4A22, SCG5, ZNF250, SDK1, SNRPB2, CEACAM19, SRSF3, KRT25, D2HGDH, HHIPL1,
DDX52, UCKL1, HGFAC, OXT, CNOT10, HRAS, AIF1L, NR2E1, PIK3C2A, SGCA, UBE2G2, TRIM39, BPIFB1, FANK1, REG4, B3GALNT1, DSCAM, SPINDOC, ENO4, KDF1, MED16, PCDHB2, VAT1, TMEM79, TMEM253,
PLPP2, CRIPTO, NT5C1B, SET, IL17B, TXNRD2, SVBP, CABYR, CD200, HTR3B, TWSG1, AMHR2, LECT2, TRPC5, CRIP1, MIA, COL9A2, SH3YL1, UBE2F, AP1S3, OR13C8, CDCP1, ZCCHC9, RXFP3, GNRH1,
STX2, MACROD1, THSD7B, FXYD4, RFC3, CDX1, YIPF5, CEP63, ASPSCR1, MORN5, GMDS, PCDHGA3, ATP6V0A4, HAUS4, C9orf43, TPGS1, ZMAT5, LSM2, RTKN2, GGT1, TXNDC5, COX7A2L, GPR139, NUPR1, KLHL25,
VASH2, UGDH, TMEM183A, THOC2, TCERG1, CDK15, HOXD4, CLDN6, ITGB7, TMEM65, HLCS, FRG1, DYNLT1, SYCN, SLC28A3, RALBP1, CCRL2, NTS, RHBDD2, MBL2, SNX20, ADRB2, RALA, ANKRD42, GPN3,
FSTL5, TAP1, EEA1, CD302, ATG10, NPC2, ETFDH, SFTPD, ADGRF4, TASP1, RGS9BP, PDZK1, NSUN5, NAGA, INHBC, NRAP, MVD, THBS1, GTF2F2, NOP14, MTCH1, BEND5, RRP36, MARVELD2, ICAM4,
ALG14, TEPSIN, FKBP3, CSRP1, FAIM, PTP4A1, CDK4, SERPINA1, ZNF726, RWDD2B, SLA, TP73, RPL18A, BFSP2, CCNB1, RPS13, IFNB1, N4BP2L2, SFTPC, KATNBL1, ROM1, WBP4, C1orf35, NUDCD2, OIP5,
CENPT, FGG, CYP1B1, MYLK, FLRT1, FLII, YIPF4, PLSCR1, ARAF, PCDHB14, NR1H3, CCL22, BHMT2, TMPRSS3, GALNTL6, DRAM1, KMT5C, C2, SLC7A6, THUMPD1, NME3, ANXA13, HSF2, ACTR5, SLPI,
MMP11, UBE4A, ATP6V1B1, RRAGA, SLC16A14, CBX7, LILRB4, CUZD1, TES, BCDIN3D

Low expression (744):
RABGAP1, MXD1, ARHGAP42, C11orf97, ADGRG4, NUP133, FOXK1, ERCC6L, COL5A3, TMED6, MLF1, ZC3H7B, CTLA4, XKR8, BBS1, C9orf40, CCDC175, HPS4, HEPHL1, MBD2, ADAMTS20, METTL13, DNAI2, PCDH9, RIMS4,
FAM107A, SERPINA7, OTOG, GFRAL, PSME3, BRSK2, NPHP4, LGR4, GPR35, ZBTB16, ZNF180, ARHGEF37, OTOP2, ZNF473, FAAH, TMEM44, CCDC66, TUBGCP4, KIAA1614, TBX10, NCAPG, PTPRA, MED24, CEP20, MID1,
ACADM, C4orf50, OR51T1, TOMM22, KRT73, ARHGAP32, PLXDC1, INTS11, SPRED2, HACD4, GNG10, FBXL17, SLC11A1, FUNDC1, ZNF729, CORO2B, WWOX, ARMC10, C4orf17, AOPEP, DESI2, AMN, DIO2, ZNF382, ZNF8,
ZNF652, COBLL1, AWAT1, FSIP2, IGF2R, PLEKHD1, EXOC5, DCDC1, BIN3, DHRS4, DARS2, EXOC4, IQCF5, TMEM216, ELAVL1, ADORA1, VAX2, TSLIG1, CEP128, LYG2, SAE1, WDTC1, RALGAPA1, KATNB1, NPVF,
ATP9B, ELL2, SCUBE3, SHISAL2B, LARP4, PGC, KIAA2013, COL27A1, GPR158, LMF1, OR8D4, DNAJA1, BLVRB, STRIP2, TMPRSS11E, MPEG1, PCDHGB4, PRDM5, SCGB3A1, GDF10, ZSWIM7, GREB1L, CIBAR1, SPOPL, INHBB,
QRICH2, SEPTIN5, UBTD2, SMAGP, ASB5, PDCD2L, SH3RF3, RALGAPA2, OXLD1, HNRNPF, TXN, ZUP1, STRA6, CTDP1, TMEM150C, DENND4C, KYAT3, INPP4A, WRAP53, SLC7A8, FMO4, BLM, RNF217, ABCB8, MAPKAPK2,
SRSF11, OTOP1, USP36, YIF1A, FOLR1, SH3GL1, DYDC2, DGKE, SMC2, DMXL1, RIPK2, KLF9, ZNF567, CBX8, RWDD1, COPS3, DARS1, NLRP4, FRRS1L, CD34, SPATA22, PTPRC, URB1, SMOC2, GLT8D2,
DDX49, MCM2, CHST14, ZNF292, NAF1, DHH, SPPL2C, PDHX, TESK1, CCDC177, ENSA, BTBD8, ARHGAP6, GPAM, MYLK3, PIGG, ERI1, DCAKD, RHOBTB2, KANSL1L, XKR7, TRAPPC11, RWDD4, CFAP58, WDR17,
MARK1, RUVBL1, CDC25B, SNRNP200, SPATC1L, PLAA, SCRT2, AARD, PACSIN3, PCGF5, LRRIQ1, NEURL1, GSPT1, ZNF142, THUMPD2, SRPK2, FOXK2, PPIL1, DEPDC1B, CYP2C18, KCNG1, MARCHF11, COA4, JADE3, SPIRE1,
GRAMD2A, PCGF3, PLK5, EGR2, ABCC6, AQR, ABCG8, MTHFD2L, NAALADL2, KSR1, SLC39A9, LRRFIP1, NLRP2, KCNH7, CFL1, PPP3CC, ZP3, B4GALT4, PRSS21, DYNC2I1, PSMC3, UXS1, MYO9B, GIPR, ZNF827,
TRIM8, IFNGR1, SPIB, GRM6, MIER3, TSEN15, SPSB1, STK24, PLCXD3, JRKL, TCP11X2, CXXC1, WIZ, SLC46A2, SKIC8, DYRK2, TERF2, SNN, ISCA2, SLC34A3, ABL1, MKKS, HIPK3, CMTM2, LRP4,
KCNQ2, FXYD3, EHMT1, ING3, GRB14, MAP2K2, BBOF1, L3MBTL3, TSPYL5, KCNJ3, HKDC1, SUCNR1, RGS13, INCENP, COQ3, SPEN, ZFP2, EFCAB6, GMPPB, SPMAP2L, SACK1H, PGBD1, LOC102723899, STK3, GPATCH2L,
HPGD, HAS3, TMEM232, SPATA20, TBC1D19, GTF2A1, ADGRB1, PATJ, KPNA2, OGFRL1, RPS6KA3, RNF224, MGAT3, PDAP1, ENDOV, STAG1, PALM2AKAP2, ATP6V0A1, SENP5, RAB10, LIPF, DNAH11, CLGN, NCBP2, MAFG,
ADCY1, FGF13, CEP55, CTBP2, CCDC89, RTF1, DUSP13B, NTRK3, TRAF3, MYB, RNF166, NDC80, RABEP1, CHM, SETDB1, WFDC2, PTK7, AOC2, ZNF251, B3GAT3, ABCC8, TM4SF20, PAK1IP1, ZNF395, PIGX,
MVB12B, RPP14, OSTN, GML, KLHL14, RHOH, DCK, SMAD4, PSD4, SCRN3, MITD1, PCDHAC2, SPMAP1, GM2A, TCHHL1, TMCC2, JHY, TPX2, WDFY1, ADGRV1, GASK1A, EFCC1, ATF6, RNF43, CLINT1,
WASF1, FARP1, RAB3IP, DHPS, CHST10, CHERP, DHX35, RB1, AP1G2, NDUFA1, DUSP4, KIF26A, ZBBX, DNASE1L1, CDHR4, RCL1, IL11RA, BLZF1, NPM3, ZNF519, ETV3, PCLO, UBE2C, RDH14, RAD52,
ALLC, AGBL4, SIAH2, ZCCHC17, KIAA0232, PIP4P2, AP4E1, UBXN1, PABPC5, PIGO, FNDC3B, GNPDA1, CD164L2, PCDHGB2, C3orf18, PFN1, VPS26C, PAXBP1, REL, INTU, SCYL2, NDST2, MAPK8, NEK1, GTPBP2,
CASP8AP2, ING2, HACD1, ASAH2, FMO3, PCNX2, C18orf54, SNTA1, LSM14B, INTS15, SPMIP9, DNAH2, STAP2, PTCHD4, SRARP, GRAMD1B, IRAK4, TMOD4, AKR1C3, DDX31, PSMB2, NOCT, CRACR2B, SLC75A1, CLEC5A,
TAF2, STEEP1, ORAI2, TAF11, NPAS3, GBF1, SMG1, INA, TUBD1, DDX19A, HDAC9, FAM8A1, KPTN, NSD3, SLC16A9, NRCAM, RP2, MAGEB18, ELP4, KCNS3, EGR4, RILPL2, HCCS, RBL2, PARP6,
GPATCH8, TG, PCDHGB6, IRAG2, UBE4B, PAIP1, TAS2R31, PRDM10, GFOD1, DAND5, BMAL1, PLEKHA5, SNX10, NCBP1, RAPGEF4, DPY19L3, ZNF622, TRIM71, RGCC, HDAC1, STRBP, SV2B, PHLDB2, EPB42, IDE,
MTMR3, ACVR2A, BRF1, OPCML, COG6, SOWAHB, HILPDA, CTTN, UTP3, DDX10, CYB5R4, PLPPR4, MTFR1L, NEIL1, VPS13B, GRIN2A, C12orf60, CCR7, RNF222, STARD10, HOXC4, PORCN, C4orf36, PRPF40B, PREB,
BHLHE23, RIPOR3, SERAC1, TIGD5, TTC19, MECR, MIB1, MOB1B, GYG1, NAT8B, SGPL1, BAG5, LY6G5C, CLYBL, HIRA, VGLL1, AK8, GGA3, LEP, C11orf87, BNIP1, COXFA4L2, MAP4K5, CSPP1, LAPTM4A,
ST3GAL6, ZFC3H1, MFSD12, MAN2A1, GAB2, UQCR11, TBL1X, PTPRR, TOR1AIP1, TRIM65, IFT46, KIF21B, PIK3C3, EIF1AY, TBC1D12, RHOT1, RALGAPB, RPGRIP1, MON1A, PCLAF, DECR2, SLC16A6, TENT5D, PTPN7, SDCBP,
HDHD3, APH1B, ZMAT3, MEX3C, DCAF8, KCNMB2, MAPK1, FBRSL1, DGKD, TVP23B, FBXO11, DUSP18, ETFB, RBM41, CBX6, TMEM237, SLC25A44, NT5DC3, TNFAIP2, RLF, RBM15, EHD3, APOL2, NOX1, LRIG2,
KIF1C, C2CD5, IRX2, HELZ, HECW1, CCDC78, AVPR2, GPCPD1, KIAA1217, PRSS36, PRX, PPDPF, TFAP2B, TLNRD1, STYXL2, STARD3, GMEB1, ISM1, AKR7A2, SLC1A2, FAM161B, ADAP2, RNF19B, ATL3, POLR2A,
NDUFA3, ZFP62, CDKN2A, SELENOI, CXCR5, CCBE1, KMT2C, CDON, CHRD, MIPOL1, CYP2C9, DCAF4, MAPK10, SMG6, USP35, ZDHHC23, CCDC97, TAF1B, DMBT1, MGAT4B, TMEM135, RFXANK, COX11, WSCD2, NTNG2,
RLN1, PMM1, STOX2, CRYBG2, CAMKK2, KCNK10, KLF13, ADAMDEC1, IL6, OR4E2, RBFOX2, PLEKHH2, KDM7A, TBC1D7, PRORP, IFT122, MIA3, MARCHF9, RORA, KRT35, ARL8B, PRDM4, ZBTB35, DHX16, SZT2,
SMPDL3B, PLCB3, RAD51C, LY6D, COQ9, CCDC80, RARB, PALMD, HNRNPA2B1, GPR15, UCHL5, CRYBG3, BLTP3B, RNASEH1, TCF12, ABRAXAS1, CELF5, PCM1, TRIP6, ADAMTS17, UGCG, GTPBP1, CDC37, TBC1D1, ADA,
SH2D1B, KIF27, PAQR9, KATNA1, SLC12A4, GABPA, SLC25A40, DTWD1, RAD1, SYNDIG1, LAMC2, CPAP, CD8A, MIDEAS, COX20, CRADD, EIF4E2, MFSD2B, MYBPHL, CHMP2B, TLN2, RAB11FIP5, RMP64, RTL6, SDHAF3,
ZNHIT6, LIG3, ELOC, CASP16P, MUSK, WDR82, SLU7, DHX37, KL, LAMB1, TLR7, ABCC5, PEX10, FAM163B, APOO, UCP3, CNTLN, PPP1R3A, C2orf69
